HIV-1 M:G_SE6165: curated Gene Ontology annotations
Source: UniProt-GOA
Evidence codes: ISS sequence or structural similarity

host cell plasma membrane (cellular component, GO:0020002)
- gag (Gag polyprotein): located in, ISS

virion membrane (cellular component, GO:0055036)
- gag: located in, ISS
